Organism: Saccharomyces cerevisiae S288C
Source: Alliance of Genome Resources disease annotations
Evidence codes: IEA electronic annotation

Associated genes (1):
- ALG5 (dolichyl-phosphate beta-glucosyltransferase): implicated via orthology, IEA based on ALG5 (Hsa)

Disease: polycystic kidney disease 7
A autosomal dominant polycystic kidney disease characterized by the development of small kidney cysts and renal interstitial fibrosis causing adult-onset progressive loss of kidney function leading to end-stage kidney disease after around 60 years of age that has material basis in heterozygous mutation in the ALG5 gene on chromosome 13q13.
Identifier: DOID:0060952
Synonyms: ALG5-RELATED DISORDER; PKD7
Parent terms: is a autosomal dominant polycystic kidney disease
